Natronomonas pharaonis: curated Gene Ontology annotations
Source: UniProt-GOA
Evidence codes: IPI physical interaction

identical protein binding (molecular function, GO:0042802)
- htr2 (Sensory rhodopsin II transducer): enables, IPI with UniProtKB:P42259 PMID:17032755

protein binding (molecular function, GO:0005515)
- htr2: enables, IPI with UniProtKB:P42196 PMID:12368857; enables, IPI with UniProtKB:P42196 PMID:16452929; enables, IPI with UniProtKB:A0A1U7EZ03 PMID:17368449
- sop2 (Sensory rhodopsin-2): enables, IPI with UniProtKB:P42259 PMID:12368857; enables, IPI with UniProtKB:P42259 PMID:16452929; enables, IPI with UniProtKB:P42259 PMID:18682222
